Gene set: PMC2789670__F5
Species: Homo sapiens
Database: Harmonizome dataset PFOCR Pathway Figure Associations 2023
Description: Summary of glutathione (l-Gamma-glutamyl-l-cysteinylglycine, GSH) homeostasis pathway identified in C (Pathway Figure Optical Character Recognition, )
Study: PMC2789670
Link: https://pfocr.wikipathways.org/figures/PMC2789670__F5.html
Set type: pathway

Genes (8):
- BACH1 (BTB domain and CNC homolog 1)
- GCLC (glutamate-cysteine ligase catalytic subunit)
- GCLM (glutamate-cysteine ligase modifier subunit)
- GLRX (glutaredoxin)
- GSR (glutathione-disulfide reductase)
- GSS (glutathione synthetase)
- KEAP1 (kelch like ECH associated protein 1)
- MAFF (MAF bZIP transcription factor F)
